Organism: Macaca mulatta
Source: Gene Ontology annotations
Aspect: biological process
Evidence codes: IEA electronic annotation

Genes annotated directly (1):
- SRGN (serglycin): involved in, IEA

GO term: T cell secretory granule organization
A process that is carried out at the cellular level which results in the assembly, arrangement of constituent parts, or disassembly of a secretory granule in a T cell. A secretory granule is a small subcellular vesicle, surrounded by a membrane, that is formed from the Golgi apparatus and contains a highly concentrated protein destined for secretion.
Identifier: GO:0033371
Synonyms: T cell secretory granule organisation; T lymphocyte secretory granule organization; T-cell secretory granule organization; T-lymphocyte secretory granule organization
Parent terms: is a secretory granule organization
Child terms with annotated genes: protein localization to T cell secretory granule (1)
